Emotions
Homo sapiens, Enrichr library PhenGenI Association 2021

Set type: genes mapped to variants associated with a trait
Resource: https://www.ncbi.nlm.nih.gov/gap/phegeni

Genes (259):
ABHD5, ACVR1B, AIPL1, AK4, ANGPT1, ANO6, APCDD1L-DT, APELA, ARFGEF2, ARL3, ASIC2, ASXL3, ATG7, ATP5MC2P2, ATP5PBP4, AUTS2, BASP1, BCL2, BNIP1, C20orf203, CA8, CABCOCO1, CACNA2D1, CAND2, CASC20,
CASC6, CASC9, CBLN2, CBX6, CCDC57, CDC42SE2, CDC7, CDYL2, CENPC, CFAP141, CHASERR, CHD7, CHST3, CLDN20, CMC2, COL19A1, CRADD, CREB3L1, CREBRF, CRIPTOP4, CRISPLD1, CSE1L, CTNNA2, CYCSP6, DAB1,
DIS3, DPP10, DYNAP, EEF1A1P35, EFNA5, EIF4G3, EPCIP, ERBB4, FAM53B, FAM53B-AS1, FASN, FCHO2, FEN1P1, FGFR3P2, FGFR3P3, FNBP4, FTH1P10, GADL1, GATAD2B, GLRX3P2, GPR20, GRIN2A, GRK5, GRM5, GTSCR1,
GYG1P2, HAVCR1P1, HCRTR2, HMGA2, HNRNPA1P41, HNRNPA1P46, HSP90AB2P, HSPA8P8, IGSF11, IL12A-AS1, IL2RA, IQCJ, IQCJ-SCHIP1, JAK2, KLF6, KLHL1, KLHL20, KRASP1, LINC00330, LINC00395, LINC00469, LINC00550, LINC00662, LINC00938, LINC01085,
LINC01088, LINC01310, LINC01446, LINC01470, LINC02089, LINC02907, LMX1A, LOC100996342, LOC101927960, LOC101927998, LOC102724552, LOC283856, LOC440173, LOC442132, LRRK2, LSAMP, LSM4, LSP1P3, MAML3, MDH2, MIMT1, MIR138-1, MIR3142, MIR340, MIR3616,
MIR4454, MIR548AD, MIRLET7BHG, MKNK2, MRPS21P6, MTMR14, MTND2P31, MUC19, NAA11, NCAM1, NECTIN1, NEK1, NOL4, NOX3, NPTXR, NPY1R, NUDT12, OASL, ODAD2, OLFM1, OLIG2, OR2J2, OR2N1P, OTOGL, OVOS2P,
PBX1, PCBP2P3, PDCL3P1, PER3P1, PGBD3P4, PGPEP1, PHF21A, PHYHIP, PIMREG, PITRM1-AS1, PLXNC1, POSTN, PRELID1P1, PREX1, PRKAR1B, PRR34, PSMC1P8, PTMAP5, PTMAP8, PTPRD, PTPRQ, PTPRR, PTTG1, PURPL, RAB2A,
RAB5CP2, RAB9BP1, RAPGEF6, RASEF, RBFOX1, REG3A, REG3G, RERE, RGS18, RNA5SP156, RNA5SP189, RNA5SP231, RNF130, RPL10AP4, RPL13AP22, RPL18P1, RPL23AP62, RPL23AP8, RPL27AP5, RPL32P28, RPL35AP7, RPL35P8, RPL36AP20, RPL38, RPL39P21,
RPL5P19, RPL6P12, RPL7AP33, RPL7AP69, RPL7P10, RPL7P40, RPS19P3, RPS23P3, RPS27P18, RPS2P21, RPS2P27, RPS2P48, RPS4XP9, RPS6P12, RSRC1, RTKN2, SACK1B, SCHIP1, SDK1, SEC62, SEMA6D, SESN3, SGMS1, SHISA9, SIK3,
SIPA1L3, SLAMF6P1, SLC25A5P2, SLC27A2, SLC45A4, SMIM31, SNRPGP2, SNX29, SPOCK2, SPRTN, SRPK2, SRRM3, SRSF1P1, STK4, SYT10, TEX26, TGFBR2, TMEM121B, TPBG, TRC-ACA1-1, TRIM29, TRPC4, UBE3D, UBQLN4P2, UHMK1,
VAT1L, WDPCP, WDR73, WDR95P, XKR6, ZBTB37, ZDHHC20P4, ZMYND8, ZNF219
